Organism: Homo sapiens
Source: Harmonizome dataset GTEx Tissue-Specific Aging Signatures
Set type: tissue sample
Association: gene-tissue sample associations by differential expression of gene across tissue samples
Measurement: gene expression by RNA-seq

Increased expression (250):
TBC1D32, PTCHD4, COXFA4L2, CADPS2, TEX41, GALNT3, BHLHE40-AS1, RABL2A, DAPK2, RUNX2, XRCC3, TEX9, RUFY3, SCN3A, TTLL3, UNC5B-AS1, QTRT1, SEMA3E, UNC13A, DLX4, MALAT1, NRGN, TAS2R20, CEP44, METTL3,
GOLGA7B, ANKRD36C, PCDH9, ROBO2, PCLO, COL11A1, GOT1-DT, PSTPIP2, ANKRD36, FBXW7, IL7, PML, ASIC3, LNCTAM34A, ARGLU1, STAT2, CEP290, TMEM116, SFI1, RFX3, SLC9A5, PTPRG-AS1, MSH5, HYDIN, PCDH10-DT,
SCGB3A2, MOBP, ZNF841, NXPH4, KHDC4, NR2F2-AS1, SMAD7, MUC4, DONSON, SAP30-DT, PIDD1, VCAM1, POU6F2, LUC7L3, CFAP44, PGF, CFAP70, D2HGDH, CHTF18, FAM13A-AS1, PKP4-AS1, ZBTB25, METTL17, GSTM2, MRNIP,
ZRANB2, HSD17B1-AS1, KCNK2, DICER1-AS1, DNHD1, SRSF5, SAXO4, ZBTB37, WSCD2, WDR90, CLEC2D, LENG8-AS1, MAPRE3, SLC25A27, MIR3677HG, SCG2, SEPTIN4, TAS2R14, CDH11, USP3-AS1, MROCKI, NFASC, GABRA4, COA1, TAGAP-AS1,
DDB2, PCDHA3, CFLAR-AS1, CELF6, ME3, RPH3AL-AS1, UBA7, GPR88, CCNL2, KAT2A, N4BP2L2-IT2, MAN2C1, DDIT4L, PAN2, MNMIP1, DERL3, JAKMIP3, POLG2, MAPK8IP3, MKNK1-AS1, MHENCR, CDK3, SNORD10, ASB14, EXD3,
UNC5B, FAM193B, EPOR, ANKRD26, ADH6, C11orf65, CCDC191, CEP57L1, MORN1, ALG9, LINC02649, POU5F1P3, KCTD13, ZMAT3, FLJ46284, BHLHE41, SAPCD1, COL16A1, CATSPERT, CYP2D6, ZGRF1, AMT, EOLA2-DT, SNORA63, LINC02145,
ANXA2R-OT1, ECE1-AS1, PXN-AS1, HAUS7, COL10A1, CEMIP, FAM66C, CENPT, CCDC181, HGF, TMEM67, SAP30L-AS1, GATD1-DT, HSD17B3, GALNT5, XPNPEP3, UCN, PARP2, PODNL1, LOC105377203, PARD6G-AS1, MSANTD7, PNISR, TTC14, ODAD2,
SNORA4, FAM227A, PHB1P9, CYP2E1, CCDC57, SLC26A5, PSMA3-AS1, RASA2, CAMK2A, THBS3, APBB3, TEDC1, CCDC14, TMPRSS9, ANKRD36B, TTN-AS1, AGBL3, E2F5, PRR4, OGT, MARCKS, MRPS25, SCARF2, SCN2A, EXTL3-AS1,
KRT7, PRDM8, RHOT2, BHLHE40, HAUS5, CDKN2A, ATAD3B, SSBP3-AS1, RABL2B, EDA2R, DRD4, FAM133A, LINC02593, ACSBG1, SNORA70, LINC00174, FUBP1, TRIM73, AKR7A3, MOV10, PTBP3, ARMCX4, CATSPER2, DLEC1, MMP11,
MIR210HG, TOP6BL, RSKR, THOC1, FAM153A, HEMK1, STX16, THAP9-AS1, PLA2R1, LINC01933, RN7SKP23, MTNAP1, MYCBPAP, TRIM52, OVGP1, PPP1R3G, PAXBP1, CABCOCO1, TRIM46, ADSS1, RBFOX3, RAB38, NKTR, MDM4, MYO15B

Decreased expression (250):
DCAF7, FERMT2, ERC1, ASB7, ZKSCAN5, GRK6, SLC25A23, SETD7, CLP1, ERBIN, ZNF518B, ACTRT3, WIPI2, TOR1B, BCL9, SMG8, ZNNT1, VPS18, SYNC, HYLS1, SOCS6, GDE1, E2F6, MBTPS1, ESS2,
FAM13B, SORBS1, NCOA4, ARID1A, CASQ1, UBE3C, VANGL1, DERL1, PARP1, HSPA4, HCG11, HPS6, LRRC3, ZFYVE9, C3orf70, ZNF746, RPL7L1, APCDD1, FASTKD5, ISG20L2, FBXL5, TMEM102, TAF5L, ADGRG2, ZSCAN21,
PHAX, CLPTM1, TRAK2, MRPL35, RRAS2, RTL6, AP3M1, TMEM184C, GTF3C4, FECH, ABRAXAS2, GOLGA7, SNAP29, WDR82, PPARA, DIPK2A, FAM120A, TECPR2, ZSCAN25, SMIM10L1, RADIL, POPDC1, MAP3K3, ZC3H12C, RTN2,
PPP1R3D, VIRMA, GRK5, ZBTB39, SVIL, RAB23, UBQLN2, OGDH, CHAMP1, RTN4, SNX11, DYNC1LI1, RAB10, ZYX, DPH3, DENND5A, DHX8, ZNF561, OXCT1, GSPT1, EPAS1, STMN1, ZNF106, UPRT, MTF1,
WNK1, SLC67A2, MUL1, DCTN5, PTPN11, SLMAP, WDTC1, ZSCAN12, GSK3A, CNOT11, ZNF584, NACC2, GID4, ZNF48, EIF4G2, TOR1AIP1, VTA1, RMND5A, SLC35C1, GRB2, KEAP1, MB21D2, MTMR9, TFIP11, TMEM115,
ACTR8, NECTIN1, VAPB, CHTF8, ZNF41, LRRC8A, NAA60, PIP5K1C, FXR2, ADO, ZC3H13, LPAR1, ZSWIM3, RAI2, STARD7, ZNF71, NMT1, SNX12, INTS12, DSTYK, CSNK2A1, CCDC6, ATG9A, RASSF3, EFCAB14,
CDC25A, FBXO30, ZBED3, MAP4, NLRX1, TBC1D14, ABHD16A, PDK2, BAZ1B, TMEM127, KIF5B, SENP3, C6orf47, INTS15, CAMKMT, CTR9, PGBD2, IPO9, SDAD1, PBDC1, SOS2, ZNF329, EP300, SPRTN, MED1,
LGR4, SPECC1L, RBM23, UBE2G1, KLHL42, LCMT2, CELF2, PLAGL2, DDX28, USP9X, GNE, POLR3F, DCLRE1A, SMIM13, PPM1B, GOLGA5, MRPS17, COPS5, SHROOM3, CAMK2N1, MRPS35, CDC23, FOXN3, DLD, CLIP1,
RTN3, DYNLL2, MFAP1, ZDHHC5, RAC1, NUP62, RIOX1, ARHGAP35, ZEB1, RAVER1, ACO2, USP38, AP5M1, MED18, EIF5, FASTKD3, SRRD, ZNF879, APC, ELF1, UMPS, SLC8A2, SH3BP5L, NSD1, ZNF398,
PPP1R8, CNIH4, ZKSCAN2, URB2, CLIC4, LAMC1, FAM20B, CPSF2, SCAP, DCAF12, ACAA2, FILIP1L, TSFM, SPATA2, DOCK11, CUL1, TRIM26, DAXX, C5orf22, SPTY2D1, PRDM4, POLR1B, PIGC, TMEM203, CNTN4

Gene list: GTEx BloodVessel 20-29 vs 70-79
aging signature described by "GTEx [Tissue] [Background Age] vs [Sample Age]" (Genotype Tissue Expression)
